Gene list: West Nile Fever
Species: Homo sapiens
Database: Harmonizome dataset DisGeNET Gene-Disease Associations
Description: A viral infectious disease that results_in infection, has_material_basis_in West Nile virus, which is transmitted_by Culex and transmitted_by Aedes mosquitoes. The infection has_symptom fever, has_symptom sore throat, has_symptom headache, has_symptom body ache, has_symptom nausea, has_symptom maculopapular rash and has_symptom vomiting. (Human Disease Ontology, DOID_2366)
Link: https://www.disgenet.org/browser/0/1/0/C0751584
Set type: disease
Association: gene-disease associations curated from genetic association studies
Measurement: genetic association by data aggregation from genome-wide association and other genetic association studies

Genes (173):
MMP9, PTX3, IFIH1, TTC4, AGFG1, LY6E, TRAIP, RETREG1, HLA-DQA1, IVNS1ABP, GBA3, CD180, PSMD10, SMAD4, STAT5B, YWHAZ, CD14, PIWIL4, CAPRIN1, MX1, HLA-A, CASP8, IL17A, MAVS, GBA1,
SPP1, IL18, ERVW-1, MBL2, SELENBP1, ITGAX, BRD2, LZTR1, ATF4, NAMPT, TNFRSF1A, DOCK11, GOSR1, IL27, ZBP1, FBXW7, RIPK3, PIK3CG, CSF1R, KIR3DL2, CD40LG, VHLL, HLA-DOA, CASP3, DDX3X,
TNFRSF13C, SARS2, FOXP3, CCL2, LSAMP, TMED5, RAF1, VCP, IL1A, BCL2L10, PZP, SLFN11, HNRNPD, NLRP3, PLCE1, AKT1, OAS1, ATF6, KIR3DS1, IFITM3, IRF7, RBM45, IFNB1, SDS, SMOC1,
XBP1, ITGAM, STAT1, RPAIN, DDX56, KIR3DL1, CASP9, LAMC2, PIK3CB, CD48, CDKN2A, DCAF1, CCR7, NR4A3, PLAAT4, RIPK1, GSTO1, SYP, SEC14L2, STAT5A, HPR, RIGI, KRAS, IL2, PAH,
SLC16A3, KIR2DL2, IRF5, HLA-B, DNALI1, VAMP8, CBLL1, IFIT2, HLA-C, DHX58, MIF, TIA1, ARHGEF2, TRIM6, CASP1, IFNAR1, IL1B, IL1RN, IFNA13, IFNA1, IFNG, IL10, PIWIL1, GEM, RNASEL,
SOCS3, TLR3, FRMD7, CPVL, SARS1, PIK3IP1, RSAD2, CCR5, PYM1, CCL3, SETX, SCT, MICB, ELF4, TNF, GLS, RB1, RBM8A, PNKP, SLC16A4, ROBO3, IFNA2, IFNL1, TAP1, ABO,
CCL5, GAD2, PTPN11, HLA-DRB1, BCAP31, PLA2G1B, PIK3CA, SNCA, HAVCR2, LAMP3, PLB1, CSF2, CCR2, IRF3, AXL, LRRFIP1, AIF1, PELI1, PIK3CD, KIR2DS1, ZMYND10, ACTB, ATG5
